GO term: establishment of localization in cell
Species: Gallus gallus
Database: Gene Ontology annotations
Description: Any process, occurring in a cell, that localizes a substance or cellular component. This may occur via movement, tethering or selective degradation.
Identifier: GO:0051649
Synonyms: establishment of localisation in cell
Parent terms: is a establishment of localization; part of cellular localization
Child terms with annotated genes: serotonin secretion by mast cell (1); histamine secretion by mast cell (1); serotonin secretion by platelet (1); platelet degranulation (3); neurotransmitter secretion (40); synaptic vesicle exocytosis (34); iron import into cell (2); insulin secretion involved in cellular response to glucose stimulus (5); synaptic vesicle recycling (35); leukocyte degranulation (9); intracellular transport (790); protein insertion into mitochondrial membrane (8); establishment of spindle localization (34); establishment of vesicle localization (57); establishment of centrosome localization (3); establishment of Golgi localization (6); substrate localization to autophagosome (5); synaptic vesicle lumen acidification (10); neurotransmitter loading into synaptic vesicle (5); neurotransmitter reuptake (12); synaptic vesicle cycle (89); microtubule plus-end directed mitotic chromosome migration (1); postsynaptic neurotransmitter receptor cycle (2); presynaptic endocytosis (31); postsynaptic endocytosis (4)
Aspect: biological process
Further genes annotated only to more specific terms: 931
Evidence codes: IEA electronic annotation

Genes annotated directly: involved in, IEA (6):
A0A8V0Z2H4 BIN1 SLC18A2 IFT122 RAB44 STXBP1
